Organism: Mus musculus
Source: DoRothEA, low-confidence levels D and E
Confidence scale: A (highest, curated) to E (lowest, predicted from motifs or co-expression)

Confidence E, positive mode of regulation (412):
2310061I04Rik Abl1 Abl2 Acads Acbd3 Acp2 Acsl4 Actn1 Actn4 Adam17 Adam9 Afap1 Aff4 Ago2 Akap12 Alkbh7 Amd1 Amd2 Amotl1 Ankrd12 Anp32e Arfgap3 Arhgap23 Arhgef12 Arid1b
Arid5a Arid5b Arih1 Arl13b Ash1l Atf6 Atp11c Atp13a3 Atp2a2 Atp2b1 Atp8b1 Atrx Atxn7 B4galt5 Bach1 Bach2 Baz1a Bcat2 Bcor Bloc1s1 Bmal2 Bmpr2 Braf Brd4 Btaf1
C030006K11Rik Camsap2 Castor1 Ccdc9 Ccnk Cd44 Cdk17 Cdk2 Cdk5 Cdr2 Cebpz Cfap97 Chchd5 Chd1 Chd2 Chsy1 Clip1 Cmip Cnn3 Cnpy2 Coro1b Cpeb4 Cpt2 Cptp Creb5
Crem Crtc3 Cry1 Crybg3 Ctnna1 Cyb561d2 Cyld Dact1 Dalrd3 Dcaf1 Dcp1a Ddx18 Ddx21 Dennd4a Dennd5a Dgkd Dhrs4 Dhx15 Diaph1 Dicer1 Dlgap4 Dnajc30 Dnajc4 Dusp16 E2f3
Echs1 Elac1 Elk4 Ell Elovl5 Elp6 Ern1 Esyt2 Etf1 Etfb Etfbl Ets2 Etv6 Ext1 Fam91a1 Farp1 Fat1 Fbxo11 Fbxw11 Fndc3a Fndc3b Fnip2 Fosl2 Foxj2 Foxj3
Foxn3 Fyco1 G3bp2 Gcdh Gipc1 Gja6 Gls Gng12 Gnl2 Grhl1 Gtpbp1 H2-Q5 H2-T13 Hgh1 Hif1a Hipk1 Hipk3 Hivep1 Hivep3 Hmgcl Hnrnpf Hnrnph2 Homer1 Hrh1 Hycc1
Iffo2 Ifi208 Ifi213 Ifi214 Il17rc Il1rap Il6st Itch Itgav Itgb3 Jmjd1c Josd1 Josd2 Kat6a Kctd10 Kctd20 Kdm7a Kdsr Kmt2e Kpna6 Lamtor1 Larp4 Lats2 Ldhd Lims1
Lrp12 Lrrfip1 Macf1 Maff Map3k5 Mcrs1 Med13l Med14 Med18 Mef2a Mical2 Mlst8 Mmab Mpdz Mpnd Mrps33 Msn Mvk Mxd4 Myc Mycbp2 Naf1 Nagpa Nampt Ncoa7
Ndel1 Nfat5 Nfatc1 Nfkb1 Nfkb2 Nfs1 Nherf2 Noazfp Nolc1 Nprl3 Nr2f6 Nrip1 Nudt16l1 Nufip2 Nup153 Nup58 Nup98 Oplah Osmr Otud4 Oxld1 Pakap Panx1 Parp14 Patl1
Pcdhgb7 Pcdhgc3 Pcgf5 Pcnx1 Pcyt2 Pde4b Pdlim5 Pex11g Pfkp Pgls Pgm2l1 Phf20 Phldb2 Picalm Pikfyve Pip5k1a Pitpnb Plekhg1 Plscr1 Plscr1l1 Plscr2 Pm20d2 Pnpla8 Pnrc1 Pom121
Pop5 Ppfibp1 Ppp1r16a Ppp1r18 Ppp3cc Pprc1 Pptc7 Pradc1 Prdm2 Prnp Prrc2c Psme4 Ptgs2 Ptp4a1 Ptpn18 Pum1 Pvr Pxmp2 Rab21 Rab3gap2 Rab5a Rai1 Rai14 Rap1b Rassf8
Rbms1 Rcan1 Rel Rela Relb Rell1 Rev1 Rev3l Rgs16 Rif1 Riok1 Ripk2 Rlf Rlim Rnf145 Rnf169 Rnf19b Rnmt Rpp25l Rps6ka3 Rpusd3 Rybp Sacs Samd4 Samd4b
Sav1 Scaf4 Sec24a Sec24d Seh1l Setd5 Sfxn2 Sh3bp5 Sh3rf1 Sik2 Sik3 Sin3a Sinhcaf Sirt3 Slc25a1 Slc25a10 Slc25a11 Slc25a20 Slc30a7 Slc33a2 Slc41a1 Slc4a7 Slc72a1 Slc9b2 Slk
Smad3 Smarcc1 Smarcd2 Smc5 Smug1 Snx25 Snx9 Spag9 Spen Sphk2 Srfbp1 Ssh1 Ssna1 Stat3 Stau1 Stk38l Stx11 Susd6 Swap70 Swsap1 Taf4b Tanc1 Taok1 Tasor2 Tbc1d22b
Tcta Tex264 Tgfb3 Them6 Thoc2 Tmem120a Tmem141 Tmem165 Tmem219 Tmem223 Tmf1 Tnfaip1 Tnks2 Top1 Tor2a Tpm4 Trappc1 Trappc10 Trappc2l Trib1 Trim44 Trp53bp2 Trpc4 Tsc22d2 Tst
Tstd2 Txn2 Tysnd1 Uba6 Ubap1 Ubap2l Ube2d3 Ubl7 Ubqln1 Ubr1 Ubr5 Ugcg Urm1 Uros Usp12 Usp32 Usp36 Usp37 Usp42 Vgll4 Vps13d Wdr13 Wdr43 Wwtr1 Yap1
Ybx3 Yes1 Ywhag Zbtb11 Zbtb21 Zcchc14 Zdhhc12 Zfp800 Zfp91 Zhx2 Znfx1 Zswim6

Transcription factor: Hivep2 (human immunodeficiency virus type I enhancer binding protein 2)
